# Inh L5-6 SST BEAN1, allen brain

Organism: Homo sapiens
Source: Human Reference Atlas ASCT+B tables
Organ: allen brain
References: Bakken, Trygve E et al. 2021. “Comparative Cellular Analysis of Motor Cortex in Human, Marmoset and Mouse.” Nature 598 (7879): 111–19. https://doi.org/10.1038/s41586-021-03465-8.; https://doi.org/10.1038/s41586-021-03465-8

Gene markers (4):
- ADAMTSL1 (ADAMTS like 1)
- TRHDE (thyrotropin releasing hormone degrading enzyme)
- SEMA5A (semaphorin 5A)
- THSD7B (thrombospondin type 1 domain containing 7B)

Located in: Primary motor cortex
